# SGK1-IN-2

Organism: Homo sapiens
Source: Probes & Drugs

Targets (4):
- MAP3K11 (mitogen-activated protein kinase kinase kinase 11): inhibitor; biochemical pActivity 7.08
- RPS6KB1 (ribosomal protein S6 kinase B1): inhibitor; biochemical pActivity 7.12
- SGK1 (serum/glucocorticoid regulated kinase 1): inhibitor; biochemical pActivity 8.15; cellular pActivity 6.2
- SGK3 (serum/glucocorticoid regulated kinase family member 3): inhibitor
